Organism: Mus musculus
Source: Gene Ontology annotations
Aspect: biological process
Evidence codes: IDA direct assay; IEA electronic annotation; IMP mutant phenotype; ISO sequence orthology; ISS sequence or structural similarity

Genes annotated directly (9):
- Alad (aminolevulinate, delta-, dehydratase): involved in, ISO; IEA
- As3mt (arsenite methyltransferase): acts upstream of or within, ISO; ISO PMID:15276411
- Gclc (glutamate-cysteine ligase, catalytic subunit): acts upstream of or within, IMP PMID:17189825
- Mapt (microtubule-associated protein tau): involved in, ISO
- Nr3c1 (nuclear receptor subfamily 3, group C, member 1): involved in, ISO
- Rbm4 (RNA binding motif protein 4): involved in, ISS; IEA; ISO
- Rnf4 (ring finger protein 4): involved in, ISO; IEA
- Slc4a1 (solute carrier family 4 (anion exchanger), member 1): involved in, ISO
- Ugt1a1 (UDP glucuronosyltransferase 1 family, polypeptide A1): acts upstream of or within, IDA (occurs in intestine) PMID:36720308

Genes annotated directly: involved in, IEA (4):
Cpox, Cyp1a1, Gstk1, Serpinf1

Further genes annotated to more specific terms (25):
- Aqp9 (aquaporin 9)
- Atg7 (autophagy related 7)
- Daxx (Fas death domain-associated protein)
- Ddx3x (DEAD box helicase 3, X-linked)
- Dhx36 (DEAH-box helicase 36)
- Gsto1 (glutathione S-transferase omega 1)
- Gsto2 (glutathione S-transferase omega 2)
- Hmox1 (heme oxygenase 1)
- Hnrnpa1 (heterogeneous nuclear ribonucleoprotein A1)
- Hsf1 (heat shock factor 1)
- Ifng (interferon gamma)
- Lonrf2 (LON peptidase N-terminal domain and ring finger 2)
- Mapk13 (mitogen-activated protein kinase 13)
- Mknk2 (MAP kinase-interacting serine/threonine kinase 2)
- Nefh (neurofilament, heavy polypeptide)
- Nefl (neurofilament, light polypeptide)
- Nfe2l2 (nuclear factor, erythroid derived 2, like 2)
- Ppif (peptidylprolyl isomerase F (cyclophilin F))
- Slc38a2 (solute carrier family 38, member 2)
- Ube2d2b (ubiquitin-conjugating enzyme E2D 2B)
- Uros (uroporphyrinogen III synthase)
- Vcp (valosin containing protein)
- Zc3h12a (zinc finger CCCH type containing 12A)
- Zfand1 (zinc finger, AN1-type domain 1)
- Zfand2a (zinc finger, AN1-type domain 2A)

GO term: response to arsenic-containing substance
Any process that results in a change in state or activity of a cell or an organism (in terms of movement, secretion, enzyme production, gene expression, etc.) as a result of an arsenic stimulus from compounds containing arsenic, including arsenates, arsenites, and arsenides.
Identifier: GO:0046685
Synonyms: response to arsenic
Parent terms: is a response to chemical
Child terms with annotated genes: cellular response to arsenic-containing substance (19); detoxification of arsenic-containing substance (1); response to arsenite(3-) (2); response to arsenite ion (3); response to sodium arsenite (11)
